# ZNF217 (zinc finger protein 217)

Organism: Homo sapiens
Source: ChEA3 tissue library, osteoblast
Content: genes co-expressed with the factor in samples of this tissue

Co-expressed genes (300):
KLF7, GALNT4, FN1, STT3A, RNF111, USP7, OSBP, PRRC1, UGGT1, COG7, FAM114A1, UFL1, PRR14L, TBC1D9, LAMC1, TNPO3, SEC24A, ARFGAP3, FAM120B, ZNF275, SLC35B4, CKAP4, ZNF697, TXNDC15, CTNND1,
ARCN1, DNAJC16, BTBD7, LMAN1, TMED7, TMED2, SEC16A, ANKRD27, AP1G1, SBNO1, SETD5, SLC10A7, LARP4B, TRIP11, VANGL1, ATP2B4, JRKL, MTDH, MYADM, SMAP2, ERLIN2, ITGA5, RSPRY1, AAK1, UBE3C,
EMC1, PCTP, PPP2R3A, FAM193A, SPEN, USP47, ZNF281, TLN1, THRAP3, ANKRD17, UBE3A, ARFGEF1, SEC24B, LEMD3, ELOA, MLEC, CNOT4, FNDC3B, CLASP1, DLC1, PPP1R12A, RBAK, CDYL2, TENT4B, ROBO1,
UBP1, AGPAT3, PRDM10, LMTK2, ATXN7, TXNDC5, POLR3B, WDR44, CDC42BPB, CCDC6, ATXN1, NIN, ZBTB21, TMED7-TICAM2, TMTC3, CRYBG3, DDX6, SH3BP4, KAT6A, ZNF518B, GNG12, ZDHHC7, PURB, MAGED1, SH3RF1,
ALDH18A1, EIF4G1, MYO1B, FAM171A1, ZNF41, SEC24D, RCOR1, ZNF644, ARHGAP1, RRBP1, MAPK6, NLN, IBTK, BCL9, MAGI3, SLC30A9, WDR20, MPRIP, CALU, XYLT2, GPR75, TMEM263, MTF1, SSR1, GIT2,
CTC-359D24.3, IQGAP1, BICD2, FAM120A, LIX1L, HDLBP, MSL2, KCTD10, CEP104, SEC23A, TYW1, TADA2B, EPRS1, SPTY2D1, ZMYM4, CBLL1, FBXW8, HSP90B1, TMEM87B, LOXL2, ASCC3, ASH1L, KMT2E, ZBED4, STYX,
ASXL2, MED14, NDEL1, SETD2, FKBP15, RAB6A, CHD8, CASK, IL13RA1, TXNDC11, EP300, RAB3GAP2, SEC23IP, TIGD6, GLYR1, ZNF155, TTC3, USO1, BIVM-ERCC5, RP11-438J1.1, CAMSAP1, RBBP6, MLLT10, XIAP, ADGRL2,
CDC42EP3, TNS1, SMURF1, KDM5B, PDIA3, CHSY1, EXOC5, GTF2A1, PUM1, CDK12, ARF6, TOMM70, KDELR2, COPB2, P4HB, AFF4, FUBP3, GOLGA2, PDXDC1, TMEM181, SLC35E1, KLF12, IPPK, AMMECR1, PIGM,
ARHGAP35, ATXN2, MGAT2, YAP1, PBRM1, EHD2, RELCH, SYNC, UBE4B, ROCK1, TRIO, SLC39A6, NSD1, ANO6, EXT1, CUX1, CDH2, KLHDC10, DDAH1, KCTD1, CD2AP, AP3D1, ARID1A, TPM4, DOCK7,
CBL, CUL1, AC008522.1, C2CD2, GAPVD1, PIGS, RAB2A, XXBAC-B562F10.11, P3H1, MYO9B, MBD2, ZNF407, RAB10, GZF1, GPR180, URI1, EDEM3, CLTC, BPNT2, MTMR9, CANX, UBQLN2, MORC2, ATP7A, ENTPD5,
KMT2A, POFUT1, ICE1, ZNF827, ZMPSTE24, ZDHHC20, TMEM131, OXSR1, RLF, STX2, ZNF609, RHBDD1, SEC61A1, SEC31A, ZNF398, UBR3, CAMK2D, SACS, LTN1, NAV1, LARGE1, DPY19L1, COL1A2, ZNF596, MAML2,
LARP1, PRKAB2, PLOD3, BBOF1, CCDC47, FLNA, SPDYE1, ERC1, BPTF, CUL4A, SLC8A1, RPRD2, YEATS2, MOB3A, LIG3, PRKAR2A, SRPK2, CRIM1, SLC1A1, FRYL, KPNA6, BRAF, SPTLC2, OSBPL9, CCDC149
